Organism: Homo sapiens
Source: Harmonizome dataset Pathway Commons Protein-Protein Interactions
Set type: interacting protein
Association: protein-protein associations from low-throughput or high-throughput protein-protein interaction data
Measurement: association by data aggregation

Genes (17):
- TUFM (Tu translation elongation factor, mitochondrial)
- UBC (ubiquitin C)
- ATP5F1A (ATP synthase F1 subunit alpha)
- FLOT1 (flotillin 1)
- HSPA9 (heat shock protein family A (Hsp70) member 9)
- HNF4A (hepatocyte nuclear factor 4 alpha)
- HSPD1 (heat shock protein family D (Hsp60) member 1)
- ARHGDIA (Rho GDP dissociation inhibitor alpha)
- SDHA (succinate dehydrogenase complex flavoprotein subunit A)
- SDHD (succinate dehydrogenase complex subunit D)
- XRCC6 (X-ray repair cross complementing 6)
- FLOT2 (flotillin 2)
- SLC25A5 (solute carrier family 25 member 5)
- SDHB (succinate dehydrogenase complex iron sulfur subunit B)
- PHB1 (prohibitin 1)
- ATP5F1B (ATP synthase F1 subunit beta)
- MDM2 (MDM2 proto-oncogene)

Gene list: SDHC
succinate dehydrogenase complex, subunit C, integral membrane protein, 15kDa. This gene encodes one of four nuclear-encoded subunits that comprise succinate dehydrogenase, also known as mitochondrial complex II, a key enzyme complex of the tricarboxylic acid cycle and aerobic respiratory chains of mitochondria. The encoded protein is one of two integral membrane proteins that anchor other subunits of the complex, which form the catalytic core, to the inner mitochondrial membrane. There are several related pseudogenes for this gene on different chromosomes. Mutations in this gene have been associated with paragangliomas. Alternatively spliced transcript variants have been described. [provided by RefSeq, May 2013] (NCBI Entrez Gene Database, 6391)
Link: http://www.ncbi.nlm.nih.gov/gene/6391
